# MP:0003427 parakeratosis

Organism: Mus musculus
Source: Enrichr library MGI Mammalian Phenotype 2017
Set type: genes associated with a phenotype

Genes (18):
Abca12 Cdsn Chuk Dsg4 Foxp3 Ikbkg Jag2 Klf4 Lrig1 Nfkbiz Pkp3 Dsc1 Ripk4 Sav1 Scd1 Sharpin Slc27a4 Spink5
